Ganglioside GD1b (d18:0/16:0)
Homo sapiens, Harmonizome dataset HMDB Metabolites of Enzymes

Link: http://www.hmdb.ca/metabolites/HMDB11809
Set type: metabolite
Association: protein-metabolite associations by manual literature curation
Measurement: association by literature curation

Genes (39):
B3GALT5 B3GNT5 CD1A CD1B CD1C CD1D CD1E CPTP GBA2 GBGT1 GLTP GLTPD2 GM2A GPAA1 LBP NPC2 PIGA PIGB PIGC PIGF PIGG PIGH PIGK PIGL PIGM
PIGN PIGO PIGP PIGQ PIGS PIGT PIGU PIGV PIGW PIGX PIGY PIGZ PLEKHA8 PLEKHA8P1
